Myocarditis
Homo sapiens, Enrichr library DisGeNET

Set type: genes associated with a disease
Resource: https://www.disgenet.org

Genes (125):
ACE, ACE2, ADAM17, ADRB2, ATN1, CA4, CASP3, CCL2, CCN1, CCNA2, CCR2, CD274, CD69, CELP, CRP, CSF3, CTLA4, CX3CL1, CX3CR1, CXADR, CXCL10, CXCL8, CXCL9, CXCR3, CYP11B1,
EIF4EBP1, EMB, F2R, F3, GNAO1, GZMB, HLA-DQB1, HLA-DQB2, HMOX1, ICOS, ICOSLG, IDS, IFNA1, IFNA13, IFNB1, IFNG, IFNGR1, IFNGR2, IL10, IL13, IL17A, IL1B, IL1RN, IL22, IL2RA,
IL4, IL6, ILK, INS, IRF1, IRF3, ISG15, ISG20, ISYNA1, ITGAL, ITGAM, ITGB2, KLF2, KLRB1, KLRC4-KLRK1, KLRK1, LCK, LCN2, LGALS3, LGALS9, LOC102723996, MAPK3, MARK2, MIF, MIR155,
MMP2, MMP9, MT-CO2, MYH6, NCAM1, NOD2, NOS2, NR1I2, NT5C2, PPA2, PPP3CA, PRF1, PTGS2, PTPRC, PWAR1, RABGEF1, RAG1, RAP1A, RASGRF1, S100A8, S100A9, SLC17A5, SLC22A3, SLC22A4, SLC22A5,
SLC52A2, SMN1, SMN2, SOS1, SPP1, STAT3, STAT6, TACR3, TERF2IP, TFPI, THBS2, TICAM1, TLR3, TLR4, TLR5, TNF, TNFAIP3, TNFRSF11A, TNFRSF11B, TNFRSF9, TNFSF11, TNNI3, TRIM69, TSPO, TXN
